GO term: trehalose metabolic process
Species: Rattus norvegicus
Database: Gene Ontology annotations
Description: The chemical reactions and pathways involving trehalose, a disaccharide that consists of two molecules of glucose and is isomeric with sucrose.
Identifier: GO:0005991
Synonyms: mycose metabolic process; mycose metabolism; mykose metabolic process; mykose metabolism; trehalose metabolism
Parent terms: is a disaccharide metabolic process
Child terms with annotated genes: trehalose catabolic process (1)
Aspect: biological process
Evidence codes: IEA electronic annotation

Genes annotated directly (1):
- Treh (trehalase): involved in, IEA
